Organism: Mus musculus
Source: Gene Ontology annotations
Aspect: biological process
Evidence codes: IEA electronic annotation; IGI genetic interaction; ISO sequence orthology

Genes annotated directly (5):
- Ifng (interferon gamma): involved in, IGI with Csf1r (occurs in microglial cell) PMID:20889566
- Zdhhc20 (zinc finger, DHHC domain containing 20): acts upstream of or within, ISO | involved in, IEA; ISO
- Pcx (pyruvate carboxylase): involved in, ISO
- Csf1r (colony stimulating factor 1 receptor): involved in, IGI with Ifng (occurs in microglial cell) PMID:20889566
- Paip1 (polyadenylate binding protein-interacting protein 1): involved in, ISO

Genes annotated directly: involved in, IEA; ISO (7):
Cfl1, Igf2r, Zdhhc8, Ppib, Zdhhc9, Cav2, Apoe

Further genes annotated to more specific terms (26):
- Vapb (vesicle-associated membrane protein, associated protein B and C)
- Tbc1d20 (TBC1 domain family, member 20)
- Stom (stomatin)
- Smarca4 (SWI/SNF related, matrix associated, actin dependent regulator of chromatin, subfamily a, member 4)
- Zfp639 (zinc finger protein 639)
- Eef1a1 (eukaryotic translation elongation factor 1 alpha 1)
- Vapa (vesicle-associated membrane protein, associated protein A)
- Rrp1b (ribosomal RNA processing 1B)
- Snw1 (SNW domain containing 1)
- Sp1 (trans-acting transcription factor 1)
- Tfap4 (transcription factor AP4)
- Cdk9 (cyclin dependent kinase 9)
- Hspa8 (heat shock protein family A (Hsp70) member 8)
- Pik3c3 (phosphatidylinositol 3-kinase catalytic subunit type 3)
- Ep300 (E1A binding protein p300)
- Ythdc2 (YTH domain containing 2)
- Lef1 (lymphoid enhancer binding factor 1)
- Nucks1 (nuclear casein kinase and cyclin-dependent kinase substrate 1)
- Smarcb1 (SWI/SNF related BAF chromatin remodeling complex subunit B1)
- Ctdp1 (CTD phosphatase subunit 1)
- Ccnt1 (cyclin T1)
- Jun (Jun proto-oncogene, AP-1 transcription factor subunit)
- Taf11 (TATA-box binding protein associated factor 11)
- Zfyve1 (zinc finger, FYVE domain containing 1)
- Hpn (hepsin)
- Chd1 (chromodomain helicase DNA binding protein 1)

GO term: host-mediated activation of viral process
A process in which a host organism initiates, promotes, or enhances the normal execution of a biological process being mediated by a virus with which it is infected.
Identifier: GO:0044794
Synonyms: positive regulation by host of viral process
Parent terms: is a host-mediated perturbation of viral process
Child terms with annotated genes: host-mediated activation of viral transcription (17); host-mediated activation of viral genome replication (11)
